Organism: Homo sapiens
Source: miEAA, miRWalk GO mature

microRNAs (15):
- hsa-miR-1-3p
- hsa-miR-101-3p
- hsa-miR-124-3p
- hsa-miR-128-3p
- hsa-miR-1296-5p
- hsa-miR-192-5p
- hsa-miR-21-5p
- hsa-miR-215-5p
- hsa-miR-26b-5p
- hsa-miR-27a-3p
- hsa-miR-335-5p
- hsa-miR-375-3p
- hsa-miR-590-3p
- hsa-miR-615-3p
- hsa-miR-98-5p

microRNA set: GO0005127 ciliary neurotrophic factor receptor binding
